calcium ion import into cytosol
Sus scrofa, Gene Ontology annotations

The directed movement of calcium ion into a cytosol.

Identifier: GO:1902656
Parent terms: is a calcium ion transport
Child terms with annotated genes: calcium ion import across plasma membrane (11)
Aspect: biological process
Evidence codes: IEA electronic annotation

Genes annotated directly (1):
- MS4A1 (membrane spanning 4-domains A1): involved in, IEA

Further genes annotated to more specific terms (11):
- CACNA1E (calcium voltage-gated channel subunit alpha1 E)
- CACNA1H (calcium voltage-gated channel subunit alpha1 H)
- CACNA1S (calcium voltage-gated channel subunit alpha1 S)
- SLC24A2 (solute carrier family 24 member 2)
- SLC24A4 (solute carrier family 24 member 4)
- TRPM1 (transient receptor potential cation channel subfamily M member 1)
- TRPM2 (transient receptor potential cation channel subfamily M member 2)
- TRPV1 (transient receptor potential cation channel subfamily V member 1)
- TRPV3 (transient receptor potential cation channel subfamily V member 3)
- TRPV4 (transient receptor potential cation channel subfamily V member 4)
- TRPV5 (transient receptor potential cation channel subfamily V member 5)
